astroblastoma
Xenopus tropicalis, Alliance of Genome Resources disease annotations

A malignant astrocytoma that is characterized by tumor cells with characteristics suggestive of an astrocytic origin (positive for GFAP), arranged perivascularly.

Identifier: DOID:7305
Synonyms: astroblastomas; ependymoastrocytoma; ependymoastrocytomas; neuroepithelial neoplasm; neuroepithelial neoplasms; neuroepithelial tumor
Parent terms: is a neuroectodermal tumor; is a malignant astrocytoma; is a Glandular and Epithelial Neoplasms
Child terms with annotated genes: retinoblastoma (9); Primitive Neuroectodermal Tumors (58)
Evidence codes: IEA electronic annotation

Associated genes (1):
- pik3r1 (phosphoinositide-3-kinase regulatory subunit 1): implicated via orthology, IEA based on PIK3R1 (Hsa) | marker via orthology, IEA based on PIK3R1 (Hsa)

Further genes annotated to more specific terms (67):
alk, alkal1, alkal2, alox5ap, apc, arc3, arid1a, arid1b, brca2, cadm2, cdk6, cdkn2b, chaf1a, ctnnb1, ddx3x, elp1, fas, gas7, gpr161, gstm1, gstt1, hif1a, ifng, igf1r, kdm1b,
kdm4b, kdm4c, kif1b, lin28b, llgl1, llgl2, LOC100490072, LOC116408033, ltk, mgmt, mtfp1, mtr, mycn, nf1, nkain2, nme2, nodal, nodal1, nodal2, nodal3.2, nodal3.4, nodal5, nodal5.4, nodal5.5, nodal6,
nsd1, ntrk1, pdgfra, pecam1, phox2b, ptch1, ptch2, rb1, scnn1a, serpinf1, smo, sncg, snrpe, sufu, tp53, tp73, tsc2
